# hsa-miR-4733-5p

Organism: Homo sapiens
Source: Harmonizome dataset TargetScan Predicted Nonconserved microRNA Targets
Set type: microRNA
Association: target gene-microRNA associations predicted using nonconserved miRNA seed sequences
Measurement: association by computational motif search

Genes (389):
CTNNB1, OLR1, ARPC5, SNRPD1, CHAC2, RDH14, TAFA2, ARMH4, DNTTIP1, MAOB, MMGT1, NT5C1B-RDH14, PPIF, RCSD1, CNGA1, ROBO1, RACGAP1, TMEM87A, ZNF850, SLC4A1AP, DLGAP1, EIF2AK4, ME1, VNN1, KIRREL2,
UNG, DCAF6, ABCC6, PGAM5, PRMT3, SLC25A53, ADTRP, ZNF135, MAGEA1, KDELR2, EGLN1, RSKR, ARMC5, PPCDC, CPLANE1, LANCL1, SOBP, ACSL3, SSPN, ZBTB18, MUC7, HGC6.3, MYO9A, ZFYVE26, SGIP1,
LAPTM4B, PGGT1B, ZSCAN12, CLXN, ARHGEF12, HDIP1, C9orf72, EMC1, WDR45B, CD83, NOL10, DDOST, DACT1, DSTYK, GRSF1, INPP5F, SYDE2, CASK, MANEA, SLAIN1, LDLRAD3, EPG5, PABIR1, PIGX, MYB,
DMP1, CCN1, GFM1, DTL, PEA15, ZSCAN20, CRLS1, CALCR, CA14, DBF4, AK9, JUP, PELO, PPIE, CCDC50, LRP5, HNRNPR, MRPL43, SLC9A4, ELMO3, SLITRK6, CNDP1, GK, KRTAP1-5, PRKDC,
PREP, PRPF38B, CDCP1, HBP1, DPAGT1, DSN1, FAM170B, GMNC, PHYHIPL, FAM221A, ATG12, NOLC1, DNMBP, NUTM2G, GDI2, SAMD13, CEP76, MSTN, ZNF250, CAST, DDX23, RBM12B, RAB40B, ODF2L, LAMC2,
GFRA1, DDX42, TP53BP2, TERF2IP, PDZRN3, BCOR, ZYG11B, GABRA4, ZNF780A, HOOK3, SGPL1, RRM1, SERPINB5, SPCS3, KRAS, FAM204A, PPP1R15B, KIF5C, KDM5A, TRIM34, UTRN, TRIM6-TRIM34, XPOT, ESM1, JAML,
AURKA, AMER2, ATG4C, FBXL4, RNF168, PDPN, EIF4ENIF1, NKAPD1, DCAF8, PPHLN1, PATE3, FAM3C, SLC10A7, FAM110B, NFIA, ARSK, PHF14, ZNF106, SLC9C2, KDELR3, ASPHD2, IQCJ, TLR2, FCGR2B, AKT3,
PIWIL1, PKP3, AFDN, CCR1, NXPH1, SIX2, IL17RA, PHACTR4, CACNG6, NUTM2D, AIDA, GLRB, GABBR1, TRMT10C, RIGI, NAA50, MRPS16, MEFV, BCL2L13, MMADHC, PDGFB, NR1H2, FAT1, GSS, SLC17A6,
TRNAU1AP, ASCC3, MFSD6, TMX2, ZMYM1, COMMD8, IGF2BP3, TASOR, RGS18, NCSTN, SFRP4, TMEM59, SLC25A32, RIPK4, CNDP2, LDB3, C19orf12, CHD6, GABRA2, MSI1, GPM6B, CNTN5, TRPC5OS, SUN1, SLC13A3,
FMN1, PID1, OPALIN, VMA21, SUMO3, GOLGA6L10, POU5F1, RNF146, CTDSPL2, ELMOD2, MTRR, ABCD3, ZBTB4, PTGES3, BCAP29, KDM3B, ZCCHC2, RBM43, TMPRSS11B, ADGRA3, CDH5, GOLGA6L9, DHX16, SERINC5, DIXDC1,
HOXA2, QKI, DCTD, BOD1L1, ATF7IP2, SERPINB7, ENSA, KAT6B, ELOVL7, HSPA5, SLC30A10, COTL1, SLK, SET, NRG1, FBXW11, PURB, LEFTY2, YAP1, WSB2, ANTXR2, AKAP7, MAML2, SP110, VPS26C,
RNF186, COX6C, OTUD4, SNAPC3, ZNF572, ABHD13, ATE1, SRFBP1, CMAS, NUFIP1, DAZ3, DAZ2, DAZ1, DAZ4, FNDC9, EBLN2, SPECC1, AP1S3, RCL1, LSAMP, ARSD, NBN, RAB30, MAGEB2, CEACAM8,
PPP2CB, GABARAPL1, ITGB5, UBE2E2, SEMA4A, ZNF285, ADAM18, IL11, PCGF6, IGF1, RARB, SMIM3, CFAP263, ANKRD13C, C1orf50, AQP9, SLC16A12, PDE3A, GHR, PTGR2, SGMS1, ADIPOR2, H1-0, PREX1, MSL2,
TMEM45B, ZMYM5, OR6A2, DKK1, LGALS8, TRIL, SDCBP, PRDM15, EIF1AY, PPP3R2, RGS9BP, CNEP1R1, DIAPH3, RPUSD1, ITK, PMAIP1, SSBP3, HELLS, FOXI2, POU5F1B, SNX18, HNRNPU, RFESD, PTHLH, DENND4C,
BBS10, ZNF26, GLE1, ZNF831, LOC200726, TET1, SYT9, CLEC3A, KRT72, PLK3, PALS1, EFTUD2, THBS2, ORC6, PAWR, PPARA, LEPROTL1, AMOTL2, TANC1, AMMECR1, SSR3, UGT2A3, NUSAP1, PHF8, CP,
PNN, OSR2, ZNF230, GPAM, PDGFRL, CC2D2B, RASA4, LIN28A, LRRC58, PALLD, IGF1R, KLHL18, FHAD1, CDK5RAP3

Link: http://www.targetscan.org/cgi-bin/targetscan/vert_70/targetscan.cgi?mirg=hsa-miR-4733-5p
